ammonium import across plasma membrane
Schizosaccharomyces pombe, Gene Ontology annotations

The directed movement of an ammonium ion from outside of a cell, across the plasma membrane and into the cytosol.

Identifier: GO:0140157
Parent terms: is a ammonium transmembrane transport; is a inorganic cation import across plasma membrane
Aspect: biological process
Evidence codes: IEA electronic annotation; IGI genetic interaction; IMP mutant phenotype; ISO sequence orthology

Genes annotated directly (4):
- amf1 (transporter Amf1): involved in, ISO
- amt1 (plasma membrane ammonium transmembrane transporter Amt1): involved in, IMP PMID:16999738; IEA
- amt2 (plasma membrane ammonium transmembrane transporter Amt2): involved in, IMP PMID:16999738; IEA
- amt3 (plasma membrane ammonium transmembrane transporter Amt3): involved in, IGI with amt2 PMID:16999738
